Organism: Homo sapiens
Source: ChEA3 tissue library, circulatory
Content: genes co-expressed with the factor in samples of this tissue

Co-expressed genes (300):
WASL, SAV1, BKGD, WAC, MLLT10, FCHO2, BMPR2, STOM, SP1, EPB41L4A, LCORL, DENND5B, BPTF, CCNI, NAA16, ABLIM1, CAMSAP2, QKI, ITSN2, UBXN7, GUCY1B1, ZNF711, TMEM245, PHF10, RALGAPA2,
PUM2, PLEKHA1, FOXN3, CTTNBP2NL, PCM1, TIA1, RBM26, NCBP3, MYO15B, FXYD6, KIAA1143, GMCL1, ARL5B, CNKSR3, PIK3R3, MEF2A, LRRC37A16P, NUCKS1, CCSER2, MSI2, AFF1, POGZ, NEMF, LUC7L3, STRN,
GPBP1L1, NFIB, TMOD3, PHACTR4, ZNF664, AEBP2, LATS1, NR2C1, FNDC3A, LYN, ICE2, MBTD1, HIP1, PRKAR1A, EPM2AIP1, SOS1, PPM1D, MTF2, PROX1, CEP57, KAT6B, CGGBP1, ELF2, ANKRD26, FRY,
TJP1, NCOR1, CLPX, MAPK8, ZNF678, NFAT5, PPP4R3B, GCOM1, PIAS1, CREB1, ZNF608, STARD8, ARHGEF12, SGIP1, FXR1, KLHL23, PPP2R5E, RCOR3, ZC3H11A, GCNT2, RNF103, MEF2C, BTBD7, SETD5, GTF2I,
ZKSCAN1, ATP11A, TDRD3, SH3D19, CTDSPL2, LRRC4, CCP110, WWTR1, YTHDC2, TCF4, RSF1, RNF38, TRIM33, SOS2, GUCY1A1, DYRK1A, FOXO1, GKAP1, SRPK2, PHIP, ELK3, TCF12, ZBTB44, KLHL24, BTBD3,
CEP68, SLF2, ZMYM5, ELK4, NNT, MRTFB, SCAF11, YBX3, ATRX, VAMP4, NUDT4, STAU2, NIPSNAP3B, RP11-213G2.3, SYNM, KMT5B, ABI2, UBXN4, ZCCHC14, ARID2, KLF11, SKAP2, RABGAP1, MAST4, NID1,
GABPA, PPP2R5A, MTUS1, CDKN1C, NREP, KAT2B, RGS5, TAF1, RABEP1, PCMTD2, NR2C2, MAFB, TRMT13, CDK19, BRD10, GNAQ, SMAD9, MITF, KTN1, FGD6, CERT1, PRDM2, RBM33, MAML1, AR,
AK9, BCL2L11, POU2F1, BAZ2B, CYYR1, GPBP1, NIPBL, ATF7IP, GOSR1, MARK1, CNTLN, PAPOLA, ZKSCAN8, ZBTB26, ZNF318, PBRM1, ELMO1, RPS6KB1, ZNF254, STAT3, RFX7, KIF5B, MARF1, RFC1, PHF14,
LRRC37A4P, HECTD2, SIN3A, LIMS1, CENPC, PDS5B, MLLT6, PRP4K, ZEB1, WNK1, PHF20L1, HMBOX1, QRSL1, TMEM123, DDX17, EMCN, ZBED3, ZMYM2, ENTPD1, XIAP, ALPK3, USP28, BBX, SIPA1L2, NPAT,
CPNE5, ZNRF2, LDLRAD3, VGLL4, RBPMS2, BORCS7, JCAD, PELI1, FAM135A, DPY19L4, LONRF3, FCHSD2, MAN1C1, NUDT3, NHLRC2, ZFYVE16, ZNF791, USP48, RUNX1T1, ZNF33B, PPM1L, NIPSNAP2, RAB27A, ADGRB3, NFIA,
MED13L, CHD7, ERAP1, SRSF11, KCNQ1, NFATC3, HIPK1, MYZAP, KALRN, PPP4R3A, USF3, KLF3, AFDN, ARPIN, SOX4, RP11-488L18.4, SUZ12, CTBP2, USP37, SP4, KMT2A, LEPR, PLCL2, SRSF10, GAB1,
UBE2R2, LRIG2, RCHY1, CRTAC1, TSHZ1, ZNF708, WDR19, MBNL2, NHSL2, SPEN, SMARCA2, MTRNR2L4, CREBBP, ZNF260, ATOSA, ZNF638, PTPN12, CDC42BPA, EDNRB, ANKRD17, TRIP11, ZNF510, ENPP4, EPAS1, ROCK2

Transcription factor: VEZF1 (vascular endothelial zinc finger 1)
